Organism: Gallus gallus
Source: Gene Ontology annotations
Aspect: biological process
Evidence codes: IEA electronic annotation

Genes annotated directly (3):
- FXR1 (FMR1 autosomal homolog 1): involved in, IEA
- PKP1 (plakophilin 1): involved in, IEA
- PKP3 (plakophilin 3): involved in, IEA

Further genes annotated to more specific terms (52):
A1CF, ADARB2, ANGEL2, AXIN2, BOLL, CSDE1, DAZL, DHX34, DND1, E2F1, EIF4ENIF1, ELAVL4, FAM46B, FAM46C, FAM46D, FAM76B, GDNF, HNRNPA0, HNRNPAB, HNRNPD, HNRNPU, IGF2BP1, IGF2BP2, IGF2BP3, IKBKE,
LARP1, LARP1B, LOC769510, LRPPRC, MAPKAPK2, MEIOC, MYD88, NBAS, NOCT, NRDE2, PAIP1, PAPD5, PAPD7, RBM24, RBM47, SLIRP, SRSF1, TARDBP, TENT5A, THRAP3, TIRAP, TRAF2, TRAF5, UPF3A, VIP,
YBX1, ZC3H14

GO term: negative regulation of mRNA catabolic process
Any process that stops, prevents or reduces the frequency, rate or extent of mRNA catabolic process.
Identifier: GO:1902373
Synonyms: down regulation of mRNA breakdown; down regulation of mRNA catabolic process; down regulation of mRNA catabolism; down regulation of mRNA degradation; down-regulation of mRNA breakdown; down-regulation of mRNA catabolic process
Parent terms: is a positive regulation of gene expression; is a regulation of mRNA catabolic process; is a negative regulation of RNA catabolic process; is a negative regulation of mRNA metabolic process
Regulates: negatively regulates mRNA catabolic process
Child terms with annotated genes: mRNA stabilization (43); negative regulation of deadenylation-dependent decapping of nuclear-transcribed mRNA (1); negative regulation of nuclear-transcribed mRNA catabolic process, deadenylation-dependent decay (8); negative regulation of mitochondrial mRNA catabolic process (2); negative regulation of nuclear-transcribed mRNA catabolic process, nonsense-mediated decay (5)
